post-Golgi vesicle-mediated transport
Dictyostelium discoideum, Gene Ontology annotations

The directed movement of substances from the Golgi to other parts of the cell, including organelles and the plasma membrane, mediated by small transport vesicles.

Identifier: GO:0006892
Synonyms: post-Golgi transport
Parent terms: is a Golgi vesicle transport
Child terms with annotated genes: Golgi to plasma membrane transport (11); Golgi to endosome transport (4); Golgi to vacuole transport (7)
Aspect: biological process
Evidence codes: IBA biological aspect of ancestor

Genes annotated directly (2):
- sort1 (PDZ domain-containing protein): involved in, IBA
- rabif (Mss4-like family protein): involved in, IBA

Further genes annotated to more specific terms (21):
ap1g1, ap3d1, ap3s1, apm1, apm2, apm3, apm4, arfrp1, DDB_G0268320, DDB_G0269368, DDB_G0289909, DDB_G0292680, DDB_G0293128, exoc1, exoc4, exoc6, exoc8, nsfA, phg1a, rab14, vps45
